Organism: Mus musculus
Source: DIANA-TarBase v9

Targets supported by HITS-CLIP (2):
Cdc42se1, Plec

microRNA: mmu-miR-133b-5p
